Relations of Homo sapiens ATP6V0A4 in curated interaction databases, through Pathway Commons

ATP6V0A4 interacts with APOE (IntAct) [PMID 32814053]; ASS1 (BioGRID) [PMID 33961781]; ATP1A2 (BioGRID) [PMID 33961781]; ATP6AP1 (BioGRID) [PMID 33961781]; ATP6AP2 (BioGRID) [PMID 33961781]; ATP6V0A2 (BioGRID) [PMID 33961781]; ATP6V0C (BioGRID) [PMID 33961781]; ATP6V0D1 (BioGRID) [PMID 33961781]; ATP6V0D2 (BioGRID) [PMID 33961781]; ATP6V1B1 (BioGRID) [PMID 27127844]; ATP6V1B2 (BioGRID) [PMID 33961781]; ATP6V1C1 (BioGRID) [PMID 33961781]; ATP6V1D (BioGRID) [PMID 33961781]; ATP6V1E1 (BioGRID) [PMID 33961781]; ATP6V1F (BioGRID) [PMID 33961781]; CCDC115 (BioGRID) [PMID 33961781]; CUL9 (BioGRID) [PMID 31343991]; CYTH2 (BioGRID) [PMID 21307348]; FKBP5 (BioGRID) [PMID 33961781]; HYPK (BioGRID) [PMID 23272104]; IGFN1 (BioGRID) [PMID 33961781]; MYADM (BioGRID) [PMID 33961781]; NPC1 (BioGRID) [PMID 33144569]; PCK1 (BioGRID) [PMID 33961781]; PFKM (BioGRID/HPRD) [PMID 12649290].
ATP6V0A4 interacts with TMEM199 (BioGRID) [PMID 33961781]; VIRMA (BioGRID) [PMID 29507755]; VMA21 (BioGRID) [PMID 33961781].
ATP6V0A4 is in a complex with ATP6AP1 (IntAct) [PMID 14681455, 32001091, 33065002]; ATP6AP2 (IntAct) [PMID 14681455, 32001091, 33065002]; ATP6V0B (IntAct) [PMID 14681455, 32001091, 33065002]; ATP6V0C (IntAct) [PMID 14681455, 32001091, 33065002]; ATP6V1A (IntAct) [PMID 14681455, 32001091, 33065002]; ATP6V1D (IntAct) [PMID 14681455, 32001091, 33065002]; ATP6V1F (IntAct) [PMID 14681455, 32001091, 33065002]; ATP6V1H (IntAct) [PMID 14681455, 32001091, 33065002]; RNASEK (IntAct) [PMID 14681455, 32001091, 33065002].